Organism: Homo sapiens
Source: MSigDB 2026.2.Hs, GO molecular function

Members (7):
ATP11A ATP8A1 CDC50A ATP8A2 ATP8B1 ATP11C CDC50B

Set: GOMF_AMINOPHOSPHOLIPID_FLIPPASE_ACTIVITY
aminophospholipid flippase activity
Exact source: GO:0015247
